# Metallothioneins bind metals

Organism: Homo sapiens
Source: miEAA, miRPathDB Reactome mature

microRNAs (2):
hsa-miR-4482-3p, hsa-miR-3613-5p
